GNPTAB
Homo sapiens, Enrichr library BioPlex 2017

Set type: proteins that physically interact with the named protein or belong to its complex
Resource: http://bioplex.hms.harvard.edu/

Genes (10):
- B3GALT2 (beta-1,3-galactosyltransferase 2)
- FAM3B (FAM3 metabolism regulating signaling molecule B)
- GNPTG (N-acetylglucosamine-1-phosphate transferase subunit gamma)
- IGSF6 (immunoglobulin superfamily member 6)
- PICK1 (protein interacting with PRKCA 1)
- PXYLP1 (2-phosphoxylose phosphatase 1)
- RASSF7 (Ras association domain family member 7)
- RETREG3 (reticulophagy regulator family member 3)
- SGCZ (sarcoglycan zeta)
- ZPLD1 (zona pellucida like domain containing 1)
